microRNA set: positive regulation of skeletal muscle tissue development
Species: Homo sapiens
Database: miEAA, miRPathDB GO Biological process mature

microRNAs (7):
hsa-miR-128-1-5p, hsa-miR-200a-5p, hsa-miR-214-3p, hsa-miR-29b-3p, hsa-miR-34a-3p, hsa-miR-34a-5p, hsa-miR-429
